Organism: Homo sapiens
Source: ChEA3 tissue library, innate immunity
Content: genes co-expressed with the factor in samples of this tissue

Co-expressed genes (300):
SSTR1, KDELR3, GPX8, CD248, THY1, PARVA, SOD3, EFEMP2, PXDN, HAND2, CCN1, PDGFRB, CAVIN1, MXRA8, COL16A1, ADAMTS12, LURAP1L, CPZ, SERPINH1, FBLN1, DDR2, CCDC80, LOXL1, DCN, LUM,
FBN2, HSPG2, LOX, PRRX1, EHD2, BGN, PTGFR, FST, PCOLCE, PDGFRA, LAMB1, SCARF2, BNC1, TBX2, PAMR1, F2R, GPR176, FGF5, MFAP4, FKBP10, TMEM98, AJUBA, SVEP1, ACTA2, BMPER,
DLC1, HSPB6, LAYN, MFGE8, MFAP2, ISLR, TMEM200A, FOXC2, JCAD, COL18A1, OR10A6, CPXM2, HSPB8, P3H3, EVA1A, CDH11, HSPB2, TAGLN, CCN4, FOXL1, NID2, ANGPTL2, ABI3BP, TWIST2, PAPPA,
ASPN, PODN, CYP39A1, ARSJ, LHX8, TPM1, ITGA8, SH3D19, PSG1, DPT, LRRN4CL, SH2D5, CCKAR, PCSK9, COL15A1, FMOD, PAX9, XG, PRKG1, RAB3B, TGFB1I1, LCE2A, OSMR, THSD4, CCL11,
F10, CAV1, CLMP, FRMD6, FBN1, RAB27B, SERPINE2, FOXF2, IL13RA2, ACTG2, GALNT16, TGFBR3, CCN2, PSG9, VASN, C1R, FAM114A1, NLRP10, PHLDB2, COL6A6, GLT8D2, HOXC8, MXRA5, DSC3, PERP,
GALNT5, GAS1, RASGRF2, SGCD, GPC6, KRT8, HSPB2-C11orf52, ADAMTS19, OMD, F2RL2, LAMA4, GNG11, CAMK2N1, SCARA3, PITX2, COL6A3, NTF3, SUGCT, CFL2, PRSS23, FAP, HMGA2, MGARP, CTHRC1, GNG12,
KRT18, CALD1, RRAS2, FSTL1, GLIS2, SLIT3, TEK, SYDE1, PSG10P, SLC1A1, KIRREL1, IGF2, SEMA5A, PRRX2, TSPAN8, TEAD3, AC004231.7, PSG5, COL6A1, ARSI, HAPLN1, CXCL12, NPPB, HOXB9, TBX3,
FBLIM1, RECK, FOXD1, GDF6, TYRP1, COL12A1, STC2, CHSY3, TRABD2B, PRELP, SH2D4A, OLFML2A, SFRP1, BMP4, RSPO3, NTN4, ADGRL4, FBLN2, CYS1, ERBB2, CAV2, LRP11, LRIG3, NNMT, SLC7A4,
TRAM2, SLC16A2, GATA4, MSRB3, CMKLR2, ADAM33, PDE5A, EGFR, DSEL, LRRN4, FKBP14, KRT19, GPC3, CNN1, PEAR1, GLIS1, KDR, GPR87, TPM2, MYLK, LMO7, ARHGAP23, PTH1R, NPR2, LOXL2,
HRCT1, CPA4, FHL2, MYL9, TSPAN9, NKX2-5, OR7E12P, LAMC1, ITGB1, VEGFC, SLC22A3, PGRMC1, SLC7A14, PRSS35, ZCCHC24, SRPX, GULP1, BDKRB1, PLCD3, JPH2, EGFLAM, BDNF, ADAMTS9, PLA2G3, CDC14B,
HEG1, PAWR, KRT7, DKK1, NPNT, PCDHGA12, MYRF, SNAI2, ST6GALNAC5, FGF2, BOK, SLC2A10, AADAT, TEAD2, HAND1, LIMA1, MAB21L2, ADAMTS1, POSTN, GJA1, CHRM2, DSTN, PLOD2, OR10Y1P, RGS4,
APCDD1, ITGA1, EHBP1, DMWD, STXBP6, GKN1, MXRA7, AEBP1, TFPI2, MME, TM6SF2, GDF2, CLGN, SEPTIN8, CNTN3, PTPN14, EFEMP1, MEOX2, CST1, FGF7, CNTNAP1, ITGA2, PSG8, SPEG, IL34

Transcription factor: CREB3L1 (cAMP responsive element binding protein 3 like 1)
